Organism: Homo sapiens
Source: Harmonizome dataset HMDB Metabolites of Enzymes
Set type: metabolite
Association: protein-metabolite associations by manual literature curation
Measurement: association by literature curation

Genes (34):
APOA1, APOA4, APOA5, APOB, APOC3, APOE, CD36, CEL, CES1, CETP, CPT1A, CPT1B, CPT2, DGAT1, DGAT2, LIPA, LIPC, LIPE, LIPF, LIPG, LPL, MGLL, MOGAT1, MOGAT2, MOGAT3,
MTTP, P4HB, PLB1, PNLIP, PNLIPRP1, PNLIPRP2, PNPLA3, PNPLA4, SLC27A1

Set: TG(16:0/20:4(5Z,8Z,11Z,14Z)/20:3(5Z,8Z,11Z))
Link: http://www.hmdb.ca/metabolites/HMDB44371
